Gene set: regulation of cell death (GO:0010941)
Species: Danio rerio
Database: FishEnrichr library GO Biological Process 2018
Set type: genes annotated to a Gene Ontology biological process

Genes (33):
- agr1 (anterior gradient 1)
- agr2 (anterior gradient 2)
- bnip3 (BCL2 interacting protein 3)
- bnip3la (BCL2 interacting protein 3 like a)
- bnip3lb (BCL2 interacting protein 3 like b)
- bnip4 (BCL2 interacting protein 4)
- ccn1l1 (cellular communication network factor 1, like 1)
- ccn1l2 (cellular communication network factor 1, like 2)
- ccn2a (cellular communication network factor 2a)
- ccn2b (cellular communication network factor 2b)
- ccn4a (cellular communication network factor 4a)
- ccn4b (cellular communication network factor 4b)
- ccn5 (cellular communication network factor 5)
- ccn6 (cellular communication network factor 6)
- ccsapb (centriole, cilia and spindle associated protein b)
- clu (clusterin)
- cyr61
- impact (impact RWD domain protein)
- jun (Jun proto-oncogene, AP-1 transcription factor subunit)
- junba (JunB proto-oncogene, AP-1 transcription factor subunit a)
- junbb (JunB proto-oncogene, AP-1 transcription factor subunit b)
- jund (JunD proto-oncogene, AP-1 transcription factor subunit)
- june (JunE proto-oncogene, AP-1 transcription factor subunit)
- pacrg (PARK2 co-regulated)
- park7 (parkinson protein 7)
- ppifb (peptidylprolyl isomerase Fb)
- ptpn11a (protein tyrosine phosphatase non-receptor type 11a)
- rilpl1 (Rab interacting lysosomal protein-like 1)
- sarm1 (sterile alpha and TIR motif containing 1)
- si:ch211-106h11
- slc25a24 (solute carrier family 25 member 24)
- txndc12 (thioredoxin domain containing 12 (endoplasmic reticulum))
- zgc:73226 (zgc:73226)
